decreased pre-tRNA or mature level during vegetative growth
Schizosaccharomyces pombe, PomBase single-locus phenotype annotations

A cell phenotype observed in the vegetative growth phase of the life cycle in which the amount of one or more transfer RNAs measured in a cell is lower than normal. Total tRNA or a specific tRNA may be affected.

Identifier: FYPO:0008342
Parent terms: is a decreased RNA level during vegetative growth; is a altered tRNA or precursor level during vegetative growth
Child terms with annotated genes: decreased mature tRNA level during vegetative growth (6); decreased pre-tRNA level during vegetative growth (5)

Genes whose perturbation gives this phenotype (2):
- trm8 (tRNA (guanine-N7-)-methyltransferase catalytic subunit Trm8): trm8delta (deletion, transcript expression level) PMID:38295128
- tan1 (tRNA acetyltransferase): tan1delta (deletion, transcript expression level) PMID:38295128; tan1delta (deletion, cell growth assay) PMID:38295128

Further genes annotated to more specific terms (9):
- sen1 (helicase Sen1)
- lrs1 (leucine--tRNA (Leu) ligase Lrs1)
- nrs1 (asparagine--tRNA (Asn) ligase Nrs1)
- tor2 (TORC1 serine/threonine protein kinase Tor2)
- trz2 (3'-tRNA-processing endonuclease Trz2)
- rpc34 (DNA-directed RNA polymerase III complex subunit Rpc34)
- maf1 (RNA polymerase III-inhibiting protein Maf1)
- trm6 (translation initiation factor eIF-3 gamma subunit Gcd10)
- sla1 (La-motif domain-containing protein)
